POLR2L (Homo sapiens): relations recorded in curated interaction databases

POLR2L interacts with AGR2 (IntAct/BioGRID) [PMID 32296183]; ALOX12B (BioGRID) [PMID 33961781]; ARG1 (BioGRID) [PMID 33961781]; ASB6 (IntAct/BioGRID) [PMID 28514442]; ATF1 (BioGRID) [PMID 35271311]; BANP (IntAct/BioGRID) [PMID 25416956]; BRCA1 (HPRD) [PMID 10725406]; BRD4 (BioGRID) [PMID 30554943, 32416067]; CBL (BioGRID) [PMID 36470425]; CCDC85B (IntAct/BioGRID/HPRD) [PMID 16189514]; CCN3 (BioGRID/HPRD) [PMID 10474687]; CCNH (IntAct) [PMID 33707221]; CDK7 (IntAct) [PMID 33707221]; CDSN (BioGRID) [PMID 33961781]; CHEK2 (IntAct/BioGRID) [PMID 21988832]; CHUK (HPRD) [PMID 14743216]; COIL (IntAct/BioGRID) [PMID 21516116, 25416956]; CPA4 (BioGRID) [PMID 33961781]; CRCP (IntAct/BioGRID) [PMID 24981860, 33558764, 33558766, 33961781]; CTDP1 (BioGRID) [PMID 33961781]; CUL1 (HPRD) [PMID 14743216]; CUL3 (BioGRID) [PMID 35563538]; DCPS (BioGRID) [PMID 29478914]; DNAAF10 (BioGRID) [PMID 24981860]; DSG1 (BioGRID) [PMID 33961781].
POLR2L interacts with EGLN3 (BioGRID) [PMID 26972000]; ELOA (BioGRID) [PMID 16957778]; ELOF1 (BioGRID) [PMID 34108663]; EP300 (BioGRID) [PMID 33742100]; ERCC2 (IntAct/DIP) [PMID 27193682, 33707221]; ERCC3 (IntAct/DIP) [PMID 27193682, 33707221]; ESR1 (BioGRID) [PMID 16957778]; EXOSC5 (BioGRID/HPRD) [PMID 15231747]; FAM168A (BioGRID) [PMID 33961781]; FAM217B (IntAct/BioGRID) [PMID 32296183]; FBXW11 (HPRD) [PMID 14743216]; FBXW7 (BioGRID) [PMID 33658012]; FMO2 (BioGRID) [PMID 22242598]; FOXA1 (BioGRID) [PMID 30572598]; FUS (BioGRID) [PMID 35271311]; GPN1 (BioGRID) [PMID 33961781]; GPN2 (IntAct/BioGRID) [PMID 26186194, 28514442, 33961781]; GPN3 (IntAct/BioGRID) [PMID 26186194, 28514442, 33961781]; GRB7 (IntAct/BioGRID) [PMID 31980649]; GTF2A1 (IntAct/DIP) [PMID 27193682, 33707221]; GTF2A2 (IntAct/DIP) [PMID 27193682, 33707221]; GTF2B (IntAct/DIP) [PMID 27193682, 33707221]; GTF2E1 (IntAct/DIP) [PMID 27193682, 33707221]; GTF2E2 (IntAct/DIP) [PMID 27193682, 33707221]; GTF2F1 (IntAct/DIP) [PMID 27193682, 33707221].
POLR2L interacts with GTF2F2 (IntAct/DIP) [PMID 27193682, 33707221]; GTF2H1 (IntAct) [PMID 33707221]; GTF2H2 (IntAct/DIP) [PMID 27193682, 33707221]; GTF2H3 (IntAct/DIP) [PMID 27193682, 33707221]; GTF2H4 (IntAct/DIP) [PMID 27193682, 33707221]; GTF2H5 (IntAct/DIP) [PMID 27193682, 33707221]; H4C1 (BioGRID) [PMID 30804502]; H4C11 (BioGRID) [PMID 30804502]; H4C12 (BioGRID) [PMID 30804502]; H4C13 (BioGRID) [PMID 30804502]; H4C14 (BioGRID) [PMID 30804502]; H4C15 (BioGRID) [PMID 30804502]; H4C16 (BioGRID) [PMID 30804502]; H4C2 (BioGRID) [PMID 30804502]; H4C3 (BioGRID) [PMID 30804502]; H4C4 (BioGRID) [PMID 30804502]; H4C5 (BioGRID) [PMID 30804502]; H4C6 (BioGRID) [PMID 30804502]; H4C8 (BioGRID) [PMID 30804502]; H4C9 (BioGRID) [PMID 30804502]; HAL (BioGRID) [PMID 33961781]; HIF1AN (IntAct/BioGRID) [PMID 26972000]; HTRA2 (IntAct/BioGRID) [PMID 31617661]; IKBKB (HPRD) [PMID 14743216]; IKBKG (HPRD) [PMID 14743216].
POLR2L interacts with IMMP1L (IntAct/BioGRID) [PMID 31617661]; IMMP2L (IntAct/BioGRID) [PMID 31617661]; IMP3 (BioGRID) [PMID 26344197]; INTS5 (BioGRID) [PMID 20133760]; INTS6 (BioGRID) [PMID 20133760]; IQGAP2 (HPRD) [PMID 14743216]; ITFG1 (BioGRID) [PMID 25437307]; KIF14 (BioGRID) [PMID 31586073]; KPNA2 (HPRD) [PMID 14743216]; L3MBTL3 (IntAct/BioGRID) [PMID 25416956]; LMO2 (IntAct/BioGRID) [PMID 28514442, 33961781]; LPAR6 (HPRD) [PMID 14743216]; LRPPRC (HPRD) [PMID 14743216]; LRRK2 (IntAct) [PMID 31046837]; MAPK6 (BioGRID) [PMID 26972000]; MCC (HPRD) [PMID 14743216]; MED1 (BioGRID) [PMID 24981860]; MED10 (IntAct/BioGRID) [PMID 15175163, 24981860, 33707221]; MED11 (IntAct) [PMID 33707221]; MED14 (IntAct/BioGRID) [PMID 24981860, 33707221]; MED15 (IntAct) [PMID 33707221]; MED16 (IntAct) [PMID 33707221]; MED17 (IntAct/BioGRID) [PMID 24981860, 33707221]; MED18 (IntAct) [PMID 33707221]; MED19 (IntAct/BioGRID) [PMID 15175163, 21729782, 24981860, 33707221].
POLR2L interacts with MED20 (IntAct/BioGRID) [PMID 24981860, 33707221]; MED21 (IntAct/BioGRID) [PMID 24981860, 33707221]; MED22 (IntAct) [PMID 33707221]; MED23 (IntAct) [PMID 33707221]; MED24 (IntAct) [PMID 33707221]; MED25 (IntAct) [PMID 33707221]; MED26 (IntAct/BioGRID) [PMID 15175163, 21729782, 24981860]; MED27 (IntAct/BioGRID) [PMID 24981860, 33707221]; MED28 (IntAct/BioGRID) [PMID 15175163, 24981860, 33707221]; MED29 (IntAct/BioGRID) [PMID 15175163, 33707221]; MED30 (IntAct/BioGRID) [PMID 24981860, 33707221]; MED31 (IntAct) [PMID 33707221]; MED4 (IntAct/BioGRID) [PMID 24981860, 33707221]; MED6 (IntAct) [PMID 33707221]; MED7 (IntAct) [PMID 33707221]; MED8 (IntAct/BioGRID) [PMID 24981860, 33707221]; MED9 (IntAct) [PMID 33707221]; MNAT1 (IntAct) [PMID 33707221]; MTIF2 (HPRD) [PMID 14743216]; MYC (BioGRID) [PMID 35013218]; MYCN (BioGRID) [PMID 35013218]; MYH7 (BioGRID) [PMID 33961781]; MYZAP (BioGRID) [PMID 24981860, 26186194, 28514442, 33961781]; NACC1 (IntAct/BioGRID) [PMID 32296183]; NCCRP1 (BioGRID) [PMID 33961781].
POLR2L interacts with NFKB1 (HPRD) [PMID 14743216]; NFKB2 (HPRD) [PMID 14743216]; NFKBIB (IntAct/DIP/HPRD) [PMID 14743216]; NR2C2 (BioGRID) [PMID 30463901]; PDCD2 (HPRD) [PMID 14743216]; PDRG1 (BioGRID) [PMID 24981860, 33961781]; PFDN2 (BioGRID) [PMID 24981860]; PFDN6 (BioGRID) [PMID 24981860]; PHC2 (IntAct/BioGRID) [PMID 25416956]; PHRF1 (BioGRID) [PMID 32460013]; PIH1D1 (IntAct/BioGRID) [PMID 24981860, 26186194, 28514442, 33961781]; PKP1 (BioGRID) [PMID 33961781]; PLBD1 (BioGRID) [PMID 33961781]; POF1B (BioGRID) [PMID 33961781]; POLR1A (IntAct/BioGRID) [PMID 19214185, 24981860, 26344197, 33961781, 36271492]; POLR1B (IntAct/BioGRID/HPRD) [PMID 14743216, 19214185, 24981860, 26344197, 33961781, 35271311]; POLR1C (IntAct/BioGRID) [PMID 19214185, 24981860, 26344197, 28514442, 33558764, 33558766 and 2 more]; POLR1D (IntAct/BioGRID/HPRD) [PMID 14743216, 19214185, 24981860, 26344197, 33558764, 33558766 and 2 more]; POLR1E (IntAct/BioGRID/HPRD) [PMID 14743216, 19214185, 24981860, 33961781, 35271311]; POLR1F (BioGRID) [PMID 33961781]; POLR1G (IntAct/BioGRID/HPRD) [PMID 14743216, 19214185, 24981860, 33961781]; POLR1H (BioGRID) [PMID 24981860, 33961781]; POLR2A (BIND/IntAct/DIP/BioGRID/HPRD) [PMID 9201987, 10725406, 24981860, 26344197, 27193682, 33707221 and 1 more]; POLR2B (BIND/IntAct/DIP/BioGRID/HPRD) [PMID 9201987, 10725406, 24981860, 26344197, 27193682, 33707221 and 2 more]; POLR2C (BIND/IntAct/DIP/BioGRID/HPRD) [PMID 9201987, 10567706, 10725406, 24981860, 26344197, 27193682 and 3 more].
POLR2L interacts with POLR2D (BIND/IntAct/DIP/BioGRID/HPRD) [PMID 10567706, 10725406, 21988832, 24981860, 27193682, 28514442 and 2 more]; POLR2E (BIND/IntAct/DIP/BioGRID/HPRD) [PMID 9201987, 10725406, 19214185, 24981860, 26344197, 27193682 and 6 more]; POLR2F (IntAct/DIP/BioGRID/HPRD) [PMID 10725406, 24981860, 27193682, 33558764, 33558766, 33707221 and 2 more]; POLR2G (IntAct/DIP/BioGRID/HPRD) [PMID 9201987, 10725406, 24981860, 26186194, 26344197, 27193682 and 3 more]; POLR2H (BIND/IntAct/DIP/BioGRID/HPRD) [PMID 9201987, 10567706, 10725406, 14743216, 19214185, 24981860 and 7 more]; POLR2I (IntAct/DIP/BioGRID/HPRD) [PMID 10725406, 24981860, 26344197, 27193682, 33707221, 33961781]; POLR2J (IntAct/DIP/BioGRID/HPRD) [PMID 10725406, 24981860, 27193682, 33707221, 33961781, 35271311]; POLR2J2 (BioGRID) [PMID 33961781]; POLR2J3 (BioGRID) [PMID 33961781]; POLR2K (IntAct/DIP/BioGRID/HPRD) [PMID 10725406, 24981860, 27193682, 33558764, 33558766, 33707221 and 1 more]; POLR2M (IntAct/BioGRID) [PMID 24981860, 26186194, 28514442, 33961781]; POLR3A (IntAct/BioGRID) [PMID 24981860, 33558764, 33558766, 33961781, 35271311]; POLR3B (IntAct/BioGRID) [PMID 24981860, 33558764, 33558766, 33674783, 33961781, 35271311]; POLR3C (IntAct/BioGRID) [PMID 26344197, 33558764, 33558766, 33961781]; POLR3D (IntAct/BioGRID) [PMID 24981860, 26186194, 28514442, 33558764, 33558766, 33961781]; POLR3E (IntAct/BioGRID) [PMID 24981860, 33558764, 33558766, 33961781, 35271311]; POLR3F (IntAct/BioGRID) [PMID 33558764, 33558766, 33961781, 35271311]; POLR3G (IntAct/BioGRID) [PMID 33558764, 33558766, 33961781]; POLR3GL (IntAct/BioGRID) [PMID 28514442, 33961781]; POLR3H (IntAct/BioGRID) [PMID 24981860, 33558764, 33558766, 33961781, 35271311]; POLR3K (IntAct/BioGRID) [PMID 24981860, 33558764, 33558766, 33961781]; PSMA6 (IntAct/BioGRID) [PMID 32296183]; PSMB9 (BioGRID) [PMID 16957778]; RAP1GDS1 (BioGRID) [PMID 33961781]; RASAL2 (HPRD) [PMID 14743216].
POLR2L interacts with RBPJ (BioGRID) [PMID 36129980]; RCCD1 (IntAct/BioGRID) [PMID 28514442, 33961781]; RECQL5 (BioGRID) [PMID 24981860, 33961781]; REL (IntAct/BioGRID/HPRD) [PMID 14743216, 25416956, 32296183]; RELA (HPRD) [PMID 14743216]; RNGTT (BioGRID) [PMID 24981860, 29395067]; RPAP1 (IntAct/BioGRID) [PMID 25416956, 32985767, 33961781]; RPAP2 (BioGRID) [PMID 24981860, 33961781]; RPAP3 (BioGRID) [PMID 24981860, 33961781]; RPRD1A (IntAct/BioGRID) [PMID 24981860, 33961781]; RPRD1B (IntAct/BioGRID) [PMID 24981860, 26186194, 28514442, 33961781]; RPRD2 (BioGRID) [PMID 24981860, 33961781]; RRN3 (BioGRID) [PMID 33961781]; RYBP (IntAct/BioGRID) [PMID 34316702]; SCAF1 (BioGRID) [PMID 24981860]; SCAF4 (BioGRID) [PMID 24981860]; SDR9C7 (BioGRID) [PMID 33961781]; SERPINA12 (BioGRID) [PMID 33961781]; SERPINB12 (BioGRID) [PMID 33961781]; SERPINB13 (BioGRID) [PMID 33961781]; SERPINB2 (BioGRID) [PMID 33961781]; SERPINB7 (BioGRID) [PMID 33961781]; SERPINB8 (BioGRID) [PMID 33961781]; SKAP1 (IntAct/BioGRID) [PMID 26186194, 28514442]; SKP1 (HPRD) [PMID 14743216].
POLR2L interacts with SMARCD1 (BioGRID) [PMID 26344197]; SNCA (IntAct/BioGRID) [PMID 26496610]; SNRNP70 (BioGRID) [PMID 29802200]; SNRPA (BioGRID) [PMID 35271311]; SNRPB (BioGRID) [PMID 35271311]; SNRPC (BioGRID) [PMID 35271311]; SNRPF (BioGRID) [PMID 35271311]; SNX7 (IntAct/BioGRID) [PMID 21988832]; SPAG5 (IntAct/BioGRID) [PMID 25416956]; SRC (BioGRID) [PMID 16957778]; SSRP1 (IntAct) [PMID 19214185]; STAU1 (BioGRID) [PMID 36232890]; SUPT16H (IntAct) [PMID 19214185]; SUPT5H (IntAct/BioGRID) [PMID 26496610, 35271311]; SUPT6H (BioGRID) [PMID 24981860, 33961781]; TBP (IntAct/DIP/BioGRID) [PMID 27193682, 33707221, 35271311]; TCEA1 (IntAct/DIP) [PMID 27193682]; TGM3 (BioGRID) [PMID 33961781]; THAP1 (IntAct/BioGRID) [PMID 25416956]; TP53BP2 (IntAct/BioGRID) [PMID 25416956]; TPT1 (BioGRID) [PMID 28846114]; TRIM25 (BioGRID) [PMID 29117863]; TRIP13 (IntAct/BioGRID) [PMID 32296183]; URI1 (BioGRID) [PMID 24981860, 33961781]; UXT (BioGRID) [PMID 24981860, 33961781].
POLR2L interacts with WWP2 (BioGRID) [PMID 31048545, 33961781]; ZBTB14 (IntAct/BioGRID) [PMID 25416956]; ZC3H18 (BioGRID) [PMID 29298432]; ZRANB1 (BioGRID) [PMID 35944360].
POLR2L is affected by magnesium(2+) (IntAct) [PMID 9852112, 14681455, 16769904, 30190596, 33558764, 35133940]; zinc(2+) (IntAct) [PMID 9852112, 14681455, 16769904, 23150253, 30190596, 33558764 and 2 more].
POLR2L is in a complex with BRCA1 (CORUM) [PMID 9159119, 10725406]; CHUK (CORUM) [PMID 14743216]; CRCP (IntAct) [PMID 14681455, 33558764, 35133940]; CTDP1 (CORUM) [PMID 15282305]; CUL1 (CORUM) [PMID 14743216]; ERCC2 (CORUM) [PMID 9159119, 9305922]; ERCC3 (CORUM) [PMID 9159119, 9305922]; FBXW11 (CORUM) [PMID 14743216]; GTF2B (CORUM) [PMID 9159119, 9305922, 15282305]; GTF2E1 (CORUM) [PMID 9159119, 9305922]; GTF2E2 (CORUM) [PMID 9159119, 9305922]; GTF2F1 (CORUM) [PMID 9159119, 9305922, 15282305]; GTF2F2 (CORUM) [PMID 9159119, 9305922, 15282305]; GTF2H1 (CORUM) [PMID 9159119, 9305922]; GTF2H2 (CORUM) [PMID 9159119, 9305922]; GTF2H3 (CORUM) [PMID 9159119, 9305922]; GTF2H4 (CORUM) [PMID 9159119, 9305922]; IKBKB (CORUM) [PMID 14743216]; IKBKG (CORUM) [PMID 14743216]; IQGAP2 (CORUM) [PMID 14743216]; KPNA2 (CORUM) [PMID 14743216]; LRPPRC (CORUM) [PMID 14743216]; MCC (CORUM) [PMID 14743216]; MED21 (CORUM) [PMID 9159119]; MTIF2 (CORUM) [PMID 14743216].
POLR2L is in a complex with NFKB1 (CORUM) [PMID 14743216]; NFKB2 (CORUM) [PMID 14743216]; NFKBIB (CORUM) [PMID 14743216]; PDCD2 (CORUM) [PMID 14743216]; POLR1A (IntAct/CORUM) [PMID 14681455, 14743216, 23150253, 34887565]; POLR1B (IntAct/CORUM) [PMID 14681455, 14743216, 23150253, 34887565]; POLR1C (IntAct) [PMID 14681455, 23150253, 33558764, 34887565, 35133940]; POLR1D (IntAct/CORUM) [PMID 14681455, 14743216, 23150253, 33558764, 34887565, 35133940]; POLR1E (IntAct/CORUM) [PMID 14681455, 14743216, 23150253, 34887565]; POLR1F (IntAct) [PMID 14681455, 23150253, 34887565]; POLR1G (IntAct/CORUM) [PMID 14681455, 14743216, 23150253, 34887565]; POLR1H (IntAct) [PMID 14681455, 23150253, 34887565]; POLR2A (IntAct/CORUM) [PMID 9159119, 9305922, 9852112, 10725406, 14681455, 15282305 and 2 more]; POLR2B (IntAct/CORUM) [PMID 9159119, 9305922, 9852112, 10725406, 14681455, 15282305 and 2 more]; POLR2C (IntAct/CORUM) [PMID 9159119, 9305922, 9852112, 10725406, 14681455, 15282305 and 2 more]; POLR2D (IntAct/CORUM) [PMID 9159119, 9305922, 9852112, 10725406, 14681455, 15282305 and 2 more]; POLR2E (IntAct/CORUM) [PMID 9159119, 9305922, 9852112, 10725406, 14681455, 15282305 and 6 more]; POLR2F (IntAct/CORUM) [PMID 9159119, 9305922, 9852112, 10725406, 14681455, 15282305 and 6 more]; POLR2G (IntAct/CORUM) [PMID 9159119, 9305922, 9852112, 10725406, 14681455, 15282305 and 2 more]; POLR2H (IntAct/CORUM) [PMID 9159119, 9305922, 9852112, 10725406, 14681455, 14743216 and 7 more]; POLR2I (IntAct/CORUM) [PMID 9159119, 9305922, 9852112, 10725406, 14681455, 15282305 and 2 more]; POLR2J (IntAct/CORUM) [PMID 9159119, 9305922, 9852112, 10725406, 14681455, 15282305 and 2 more]; POLR2K (IntAct/CORUM) [PMID 9159119, 9305922, 9852112, 10725406, 14681455, 15282305 and 6 more]; POLR2M (IntAct) [PMID 14681455, 16769904, 30190596]; POLR3A (IntAct) [PMID 14681455, 33558764, 35133940].
POLR2L is in a complex with POLR3B (IntAct) [PMID 14681455, 33558764, 35133940]; POLR3C (IntAct) [PMID 14681455, 33558764, 35133940]; POLR3D (IntAct) [PMID 14681455, 33558764, 35133940]; POLR3E (IntAct) [PMID 14681455, 33558764, 35133940]; POLR3F (IntAct) [PMID 14681455, 33558764, 35133940]; POLR3G (IntAct) [PMID 14681455, 33558764, 35133940]; POLR3GL (IntAct) [PMID 14681455, 33558764, 35133940]; POLR3H (IntAct) [PMID 14681455, 33558764, 35133940]; POLR3K (IntAct) [PMID 14681455, 33558764, 35133940]; RASAL2 (CORUM) [PMID 14743216]; REL (CORUM) [PMID 14743216]; RELA (CORUM) [PMID 14743216]; RPAP1 (CORUM) [PMID 15282305]; SKP1 (CORUM) [PMID 14743216]; TBP (CORUM) [PMID 9159119, 9305922].